Organism: Rattus norvegicus
Source: Rat Genome Database disease ontology annotations
Evidence codes: ISO sequence orthology

Genes annotated directly (1):
- Gpt2 (glutamic--pyruvic transaminase 2): ISO from OMIM; ISO from ClinVar PMID:24901346

Disease: neurodevelopmental disorder with spastic paraplegia and microcephaly
An amino acid metabolic disorder characterized delayed psychomotor development with delayed walking, moderately to severely impaired intellectual development, and poor or absent speech that has material basis in homozygous or compound heterozygous mutation in the GPT2 gene on chromosome 16q11.2. Postnatal microcephaly and spastic paraplegia are also common.
Identifier: DOID:0070542
Synonyms: autosomal recessive mental retardation 49; glutamate pyruvate transaminase 2 deficiency; GPT2 deficiency; GPT2-RELATED CONDITION; GPT2-RELATED NEURODEVELOPMENTAL DISORDER; MRT49
Parent terms: is a autosomal recessive intellectual developmental disorder; is a amino acid metabolic disorder
